Organism: Homo sapiens
Source: ChEA3 tissue library, hematopoietic
Content: genes co-expressed with the factor in samples of this tissue

Co-expressed genes (300):
LDHAL6DP ENGASE RP11-659P15.2 PLIN5 GAK SNX21 RNF115 IFNAR2 OLA1P2 TRABD RP4-756H11.4 RP11-263C16.2 NFKBID SYNE3 ZNF736 CTC-273B12.7 AC104308.2 RP11-805L22.2 ZNF92P1Y SLC43A2 KERA RP11-224P11.1 RP11-426L16.10 CDC42SE1 ZNF699
RP11-1085N6.1 TLK2 TBC1D8 TEX21P MAVS AC083863.5 TRBJ2-1 RP11-128B16.5 RPL7AP15 CDR2 TRGV8 SACM1L OR5BS1 AP1S3 MAPK8IP3 TRBJ2-2 PPM1J KLF13 CSNK1D ARGFXP2 MARK4 RP11-252I14.2 NF1P2 TRIM11 XXBAC-BPG541D20.6
GABRG2 ZFYVE28 RICTOR JMJD7-PLA2G4B FAHD1 CIITA KLC2 C16orf96 GPAA1P1 LENG8 RP11-274M17.2 MTCO1P14 PAGE4 GNG4 CYB561D1 EHD1 USP36 SNRPD2P1 XXBAC-BCX360G3.2 XXBAC-BPG554J19.2 MLLT6 RAPGEF1 FNIP2 CICP14 FHAD1
EIF5 HIPK1 NUMA1 UBE2V1P10 FMNL1 MRPL35P1 GIGYF1 FAM53B CYTH1 PBXIP1 RPL17P17 PPARGC1B RP11-188C12.2 KDM2A RP11-182I10.2 TNK2 WASH5P JUND PRPF3 TMEM259 PPP1R35 AKNA AKAP13 GK5 ABHD16B
SNRNP70 SBF1 PHF1 POMT1 MAPKAPK2 ARNT2 ZBTB33 FBRS PPP1R12C KANK2 GCC1 PHC3 ZNF675 PSG5 DDX17 NEU1 RP11-91K8.2 AC136289.1 RP11-958N24.1 OR6C71P AP4S1 SF1 ZFC3H1 PCNX3 ZNF799
LEMD2 ARF6 KMT2D ZNF736P10Y NFKB2 SLC39A5 RP11-488L18.4 LRRC39 SPAG9 SPOCK2 PCNT CHD3 GLI4 HDAC10 ARHGEF1 FAM186B RALGDS RP11-326C3.16 BTG2 DUSP10 FZR1 ANKRD53 RP11-46A10.6 USP9YP28 CCDC9
DENND1B CSNK1G2 RP4-816N1.8 TUBGCP6 GRK5 GOLGA8B AC112229.1 CDC5L ZNF890P CLDN19 GRIFIN RP11-397P13.7 DSTNP2 SRRM2 RP11-281O15.2 MED13L SAMD5 MTRNR2L13 LL22NC03-84E4.8 MYO15B PDCD1 RP11-23A22.1 ANAPC2 PLEKHM1P1 ZNF736P8Y
KDM4B ARGLU1 BMF PTGER2 KDM5C UBE2V1P5 KDM6B CIC CCNL1 PLEKHM2 NOP53 MCCD1P1 RP11-447G11.1 ZNF276 RP1-168P16.3 FOXP4 UBP1 LYLDT1 CYTH2 PRDM2 DOT1L MIB2 PHKB AC093162.5 DNAJB2
PKD1P1 HECTD4 PELI1 SPPL2B DUSP8P5 PCGF3 ARHGAP45 EGLN1 BRD2 DYRK1A MYO9B HAPSTR1 UBR4 ULK1 REXO1 GDI1 COPG1 FAM25A PDCL3P5 LRCH4 RPL36P19 ATAD3B RPS29P24 ACIN1 SFPQ
RPL21P9 H1-10 DUS4L ZSWIM8 LINGO3 OSTCP6 ARRDC5 H6PD CTC-308K20.3 RP11-1212A22.1 CSRNP1 SPIRE1 MKNK2 TLE5 SLIT1 PPP1R16B MSI2 FOSL2 CARD11 MX2 ZZEF1 CLASRP MADD UBALD1 MAN2C1
RP11-114F3.5 STK33P1 RPS3AP35 RNF125 ARRDC2 PACS1 BCO1 CARMIL2 HMGB3P9 GTPBP1 NOTCH1 KLRC1 PRRC2B AC005102.1 RASAL3 SAP18P3 SPRTN USF2 ITPRID2 PPP1R9B MAFK GMEB2 RNF44 AC079907.1 SERPINB9
MTCO1P8 RNF103 HSD17B1P1 CDHR5 ZC3H7B MARCKSL1P1 NPAS2 AKT2 KHNYN ATP1B1 AC074367.1 EFCAB11 RP11-437B10.1 AC008155.1 ANKLE2 KMT2B CBX7 USP16 ZMIZ1 MAPK3 RELA NLRP1 ROR1 AC083822.2 GPR174

Transcription factor: MECP2 (methyl-CpG binding protein 2)
